# Mixed sensory-motor polyneuropathy

Organism: Homo sapiens
Source: DisGeNET, all sources
Class: Disease or Syndrome

Score below 0.1, mostly text-mined (20):
TTR, PMP22, TUBB3, MPV17, ALB, AVP, DNM2, TYMP, MPZ, NGF, PDYN, PGK1, PLEK, SOD3, SPAST, SURF1, BAG3, TFG, TWNK, CHMP1B

UMLS: C0271682
